Organism: Homo sapiens
Source: Rat Genome Database disease ontology annotations
Evidence codes: EXP inferred from experiment; IAGP association of genotype and phenotype; ISO sequence orthology

Genes annotated directly (4):
- AIRE (autoimmune regulator): EXP from CTD PMID:16982213; IAGP from ClinVar PMID:10084559; IAGP from ClinVar PMID:10677297; 5 more | susceptibility, IAGP PMID:9921903
- HLA-DQA1 (major histocompatibility complex, class II, DQ alpha 1): susceptibility, IAGP PMID:12734793; IAGP PMID:16254435
- HLA-DQB1 (major histocompatibility complex, class II, DQ beta 1): susceptibility, IAGP PMID:16254435
- HLA-DRB1 (major histocompatibility complex, class II, DR beta 1): susceptibility, IAGP PMID:16254435

Further genes annotated to more specific terms (2):
GH1 GHRH

Disease: autoimmune polyendocrine syndrome
An autoimmune disease of endocrine system characterized by abnormal functioning of the immune system that causes auto-reactivity against endocrine organs.
Identifier: DOID:14040
Synonyms: AIRE deficiencies; AIRE deficiency; APECED; autoimmune polyendocrinopathies; autoimmune polyendocrinopathy; autoimmune polyendocrinopathy, candidiasis, ectodermal dystrophy
Parent terms: is a autoimmune disease of endocrine system
Child terms with annotated genes: autoimmune polyendocrine syndrome type 1 (3); autoimmune polyendocrine syndrome type 2 (3)
